Olfactory tubercle, polymorph layer
Mus musculus (genes given as human orthologs), Harmonizome dataset Allen Brain Atlas Adult Mouse Brain Tissue Gene Expression Profiles

Set type: tissue
Association: gene-tissue associations by differential expression of gene across tissues
Measurement: gene expression by in situ hybridization

High expression (450):
PCDHGA7, SMG5, WNT2, PPP1R2, ZBED3, CLIP4, OTOF, CACNA2D3, GUCY1A1, GNG7, CHRM4, PTTG1IP, SLC22A1, WNK4, ROBO1, SNX25, CYP3A7, WDPCP, RGS9, SERTAD4, EFHC2, TMTC1, CCM2, OSBPL8, TIFAB,
SLC1A7, SPATA13, ARL13B, GPR83, PDE8B, PRM3, DRD1, NUP93, GPRIN3, GPR152, INF2, PSMC3IP, PDE10A, GPR149, ARGLU1, STIL, DNMBP, TMEM213, IRAK3, PPP1R9A, ARG2, BCR, STRN, CHMP1B, SH3RF2,
TRERF1, RASGRP2, INTS10, USP28, SRPK1, NDRG4, ERLIN1, SH2D5, TMEM88, SYTL5, ELMOD1, SMPD3, WFS1, PBLD, CALR3, AZI2, ADORA2A, KCNA5, FLRT3, HIRIP3, IFNAR1, PHACTR1, SPOP, TAC1, CDC42EP3,
HFM1, LRRK2, MRTO4, RASD2, NRP2, PDE7B, GPR88, KIAA0232, RYR1, TESC, SYDE2, DRD3, ADRA2C, ZSWIM6, HTR2A, FILIP1, POLR3D, INTS12, TBC1D8, FIS1, PRR15L, CRYBG3, RIC8B, CA11, GNB5,
AREL1, PARD3, TOMM70, CACNA1H, PITPNM2, GARIN1B, GNAL, ZNRF1, ZC3H11D, CDO1, FCHO1, MEF2D, LZTS3, GCNT3, SUN2, PCP4, KAZN, PEBP4, LINGO3, IL2RG, RBM18, MYT1L, SYNGR4, COX15, TIAM1,
PTGES, PPP1R7, NTS, ABLIM2, SLPI, E2F2, TRANK1, DDX5, ADCY5, GPR6, EFHC1, MRO, GORASP1, MAP2K1, LENEP, DRD2, ELAPOR1, KCNK2, FHIP2B, RPS6KA4, SLC4A11, POU3F4, NGEF, RPS6KA5, MCHR1,
SPRY2, PIK3C2B, SERPINA9, RARB, PCDHGB3, LTBR, LLPH, HTR5A, ITGB8, ZNF770, CLHC1, PCDHA6, CPPED1, CBR3, DMRT1, UGT2B10, CNFN, RPS6KA3, CDK19, DGKH, NR2C2AP, REM2, UQCRC1, NANOS1, HHIPL1,
ITK, STRIP2, SLC41A1, TMOD1, CDHR3, CCDC146, MN1, ERC2, SPATA6, HAND1, SNIP1, SELE, SELPLG, VLDLR, SRPX, KCNIP2, PDYN, CHUK, PPP2R2A, INTS7, GPBAR1, NSG1, PTPN5, RRAD, SPATS1,
FAT3, ZNRF2, CCDC9B, ITM2C, SPTBN4, HLTF, SPEG, RHPN2, LRRTM3, TCTN3, IVNS1ABP, NETO1, PER2, GSG1L, TRPS1, FOXL1, ADAMTS9, CD3D, SLC22A3, SMAD4, DHRS4, BTG3, PRSS46P, CHAD, PLEKHA5,
PENK, ROMO1, CRY2, SMARCD3, SPATA2L, WNT8A, PES1, ECSIT, ATP5MF-PTCD1, DNAJB11, KHDRBS1, GDNF, GMNN, YBX1, DGAT2, TENM4, AEBP2, PCMTD1, GUCY2D, ACTL6B, STXBP2, DNAJB4, PAPOLA, BRAF, B3GNT2,
SOST, COQ10B, PPP1CA, UPB1, CCDC187, CDCA8, CYRIA, SHANK2, BCL11B, GADD45B, RRAGD, MEIS2, KIF18A, ADCY4, NDUFAF4, KCNJ4, NAB2, ISL1, TSLIG1, DLX6, IAPP, SERTAD2, DMRTB1, TCF15, SLC30A2,
SLC39A2, JCAD, TRRAP, ATP2B2, ZFAT, RAB40B, CRACDL, PHLDA1, SYNDIG1L, ERBB4, MRPS33, LHX6, DOLPP1, HOXD3, ROR2, MTERF1, ACY1, PDZD8, WDR37, ITGAV, CEBPD, ZNF516, SGCE, SIGLEC10, GLCCI1,
DPF1, CHMP4C, RGS20, SSH2, RNASEL, GABRD, INO80, CYP46A1, ACAP3, DDX17, CHTF8, FBXO48, VRK2, NANP, PAPOLB, CPNE5, XRCC2, RNPEPL1, DCBLD1, TACR1, HSCB, PLCL2, KPNA7, NR0B1, HNRNPU,
DGKI, AP1S1, GRIN1, ZNF827, AVIL, PELI1, GNB2, ITGA5, MYO1B, JAK2, INHA, PPP1R26, GPR155, SLC2A13, NR2C1, ZNF148, SLC22A24, ERCC8, ZNF613, RIPPLY3, TET2, CTU1, ZMYND8, ADD2, TAF4,
CCRL2, ASPHD2, GDF1, AHSG, DGKB, CHST2, YLPM1, RAD17, HNRNPC, TAFA3, CDK17, SLC29A3, ACTC1, TIMM10B, CALN1, NPHP1, FUCA2, SLC35E1, QSOX2, CCDC106, HOXC8, KIFC1, KPRP, TRIP6, POLD1,
IPPK, DYRK1A, SIPA1L1, ACTN1, RPS6KA2, DSTYK, MEP1A, SNX20, H2AC4, SAMD12, AKAP1, PPP3CA, CCKAR, FASLG, EGLN2, ACTR3, TNFAIP6, MRTFB, TDRD3, TMTC2, GNRH1, SLC26A5, SMIM8, SMYD1, ARFGAP2,
GTF2H1, RANGAP1, KIF6, PDE6A, GCLC, CHD4, WSCD2, PTGR1, FXYD4, ABHD2, NDC1, SLTM, HSD3B7, ARFRP1, EEFSEC, PLEC, ZPR1, KDM3A, HTR1B, EIF6, NLRP9, CSMD3, PRKAR2B, KDM5B, RGS7BP,
GPR26, GCAT, CCNB1, MEGF10, PPP1R18, DISC1, SLC43A1, USP30, SERPINA1, PIK3R2, ARHGAP10, MSH3, UHRF1, DAB1, B4GALNT2, ASIC4, TOP1, CXCL14, RHEBL1, HOXB1, RCVRN, HNMT, CRISP2, F2, AGPAT1

Low expression (469):
RAB4B, RAB3D, IFTAP, TAF6L, TUBAL3, CRLS1, USP53, LMNTD2, TMEM232, FAM161B, HTRA2, CLK1, SERPINA3, CLK3, PIGH, OTOS, PRDM6, ZMAT2, DDX3X, ZFYVE26, IFT81, OR11H6, UQCR11, MID1, FGF17,
TMEM160, SLC2A2, DSTN, ELAVL1, JADE3, CD93, PEPD, IGSF23, ANLN, ZBTB4, TFAM, USP35, LAPTM4A, KDM4C, NKAIN2, AIFM3, NOL10, CCT8, PLA2G12A, MOCS3, FAM234A, LIMK1, OR51S1, ZBTB33, ODF2,
LRRC36, ALDH7A1, C16orf90, HDX, GLB1L3, EGFLAM, SLC6A16, NAP1L3, POLR2A, AKAP7, PPFIBP2, SLC22A4, ATP6V1G2, SYCE1, EPB41L4A, CLDN17, RPS10, PDPN, NPDC1, IL10RA, CDK5RAP2, TMEM150C, GNAS, NDUFC1, CAPNS1,
GRM2, MIPOL1, CD83, SELENON, AKTIP, FAM8A1, ADAMTSL2, ALAS2, NFIX, INSIG1, BACH2, AKAP13, PARVA, IQCJ, ABCG8, NARS1, FGF16, CRIM1, POLH, CRKL, PROS1, MAST1, CENPK, TERB2, GZMA,
DNAJC6, TAFAZZIN, ITSN1, FILIP1L, ZBTB41, NCAPG, TMT1A, SYNJ2, WDR41, PCDHGC4, AGXT2, ADAMTS2, MARCHF1, AXDND1, ZFP37, GP2, FASN, C1orf56, PKP3, NCALD, TRPV1, LY6E, CNN3, PNLIPRP1, SCARB2,
HOXA6, CASKIN1, PROX1, LIG3, TPRKB, NTRK3, FGF13, THBS4, NPRL3, NID1, SEPTIN2, BOLA1, STX3, PSTPIP1, SLC7A13, LSAMP, RC3H1, CACNA1G, RAB11A, GLB1, CD84, IGFBP5, RUNDC3B, DAPL1, HDDC2,
DOCK9, TEAD1, SQLE, TRIM3, CR1L, MICALL1, ANKRD22, PLA2G7, AASS, HUS1B, AK4, CAST, RWDD2A, EHMT2, RGSL1, IHO1, ABHD8, ZEB2, TERF2, UBA2, GALNT9, MARCHF11, ARMC3, ACE, CRACR2B,
PSMA5, IFT46, EPHB3, RAB5C, GGA3, ADTRP, YWHAQ, ACAD9, RABAC1, AGRP, LEPR, DES, CD63, ZDHHC21, SSUH2, DIAPH3, YPEL4, NCKIPSD, SGPL1, PAX7, ABRA, BEST1, CEACAM1, BCAP31, DNAI7,
ZBTB42, CD46, BCAT1, ARFIP1, TUBD1, RBFA, TSEN2, CD82, UBQLN3, LGI4, ZNF580, PGAP4, SLC67A1, CYTH3, SLC26A1, LYRM9, COL4A1, HSH2D, MAGEB18, USF3, KLHDC2, SEC24D, NFATC2IP, SGO1, ATE1,
WDR77, PKD2L1, HOXD4, CDK6, TMEM59L, CD55, LOC100507656, SLC4A8, CACNG1, ZIC4, ADIPOR2, OR4K5, C5AR1, LY75, BIRC6, DECR2, CBLN3, TLE6, KLHDC10, PEX5L, NAP1L4, CDH22, SNAPC3, CNRIP1, STK31,
SDCBP, TPCN1, FBXW8, BLTP3A, PHF20, BACE1, EDIL3, ATAD2B, CTTN, RXYLT1, SPTLC2, ZNF226, HSP90B1, CRYGB, THY1, PIK3C2A, GRIA4, PPARG, MEDAG, SLC35B1, ANKRD13D, SERPINB12, WNT9A, SAT2, CACNA1S,
TULP4, HK1, BEND6, MROH9, ASTN2, MMAA, TMEM145, MPDZ, KLHL22, TDRD5, UBXN11, COG7, CYBC1, RERE, ALDH4A1, LMTK3, ME1, LMO4, SRP19, LIG4, IQCK, AGPAT4, TTLL5, PCNA, PILRB,
PAQR6, MAPK13, KANSL3, HOXD8, LTN1, PKN3, DMAC2L, LMX1A, POP4, COL12A1, KRT6B, CCDC78, RAVER1, MALL, ZBTB6, HEMK1, PLCXD3, HEATR5A, TYW2, STK25, FLNB, NOL4, THEM4, GPR179, BMP2K,
SPARCL1, VSIG10, TRPV4, GRIK1, TFRC, OR5I1, FBXL17, SOX17, MED19, APAF1, ODAD1, RTKN2, ZNF780B, GXYLT1, SHC4, TOLLIP, PSMB7, ANGPT4, MAVS, CTPS1, FGF21, USP25, SCG3, PRDX1, FEZ2,
PRDM5, MYBPC1, KNDC1, ACADL, MSN, PSMC1, COL19A1, TIE1, COBLL1, RRAGC, SYBU, SLC16A3, PTPN18, G6PC3, IFI35, PLCZ1, STMN2, EFNA5, ACSL1, IQSEC1, PGM2L1, RWDD3, KIF1A, HAS2, ZMAT4,
C12orf71, PTER, CDAN1, CDHR4, CYS1, ANO10, GTPBP8, SLC25A36, JRKL, CARS1, UTP14C, HEXD, LRP8, GATAD1, PREB, NMNAT1, RUSF1, CHGB, TAF1, ATG4B, RHOA, VIPR2, TBC1D25, GRP, NCF1,
TAS2R31, RPS15A, TRPC4AP, FXYD5, CATSPER2, PTPRC, SPNS2, AKR7A2, CDC7, GK5, MCM6, HNRNPUL2, NUDT7, PUS7L, GABBR2, PHLDB2, TTC12, SPOPL, ZNF519, GLRX3, LAMP1, DYRK2, RPS8, WSB1, SLC38A12,
ADAM9, FGGY, NR2E3, TMEM25, CCDC191, SFMBT1, RAB33B, KLHDC3, PCDHGA2, OR4K2, INTU, XKR9, RORA, PLXDC1, TBC1D1, KCNC2, CNMD, TRIOBP, DKK3, SPAG5, MYOF, SRL, TEKT5, ELP1, SEPTIN9,
OTX2, MAP2K2, PPM1A, PFN1, OR51E1, RIMKLB, TUBA3E, PALS1, SLAIN2, LGALS1, FZD4, PHYKPL, POLR2F, KHDRBS2, EID1, PIGL, CABLES1, MAEA, TONSL
